PMC7229291-mmc1.docx-0-PA2G4 PA2G4
Homo sapiens, Enrichr library Rummagene transcription factors

Study: PMC7229291
Set type: gene sets mined from supplementary tables of open-access papers
Resource: https://rummagene.com/

Genes (43):
RAD54L2, PROK2, RDH12, PTEN, RARG, PDZK1, PGBD2, PROX1, PCDHB14, PRR14, PLOD3, PGBD1, RHBDD1, PRKAG2, RCC2, PODN, RAB40A, PHF3, PREX2, RLN2, PRKCD, PRKCE, RLN1, PDIA3, PKD2L1,
PDCD5, PLCB4, PTPN14, RBM48, RBMS3, RBPJ, PRKD1, PPWD1, PIK3R6, PDZK1P1, PHTF1, RAB40AL, PEAK1, PUM2, PDE4A, RAB40B, RGS22, PI4KB
